Organism: Mus musculus
Source: Gene Ontology annotations
Aspect: biological process
Further genes annotated only to more specific terms: 486
Evidence codes: IDA direct assay; IMP mutant phenotype; ISO sequence orthology; ISS sequence or structural similarity; TAS traceable author statement

Genes annotated directly (6):
- Sphk1 (sphingosine kinase 1): involved in, IDA PMID:9726979
- Ephb2 (Eph receptor B2): involved in, IDA PMID:9883737
- Etnk2 (ethanolamine kinase 2): involved in, IDA PMID:16861741
- Gsk3b (glycogen synthase kinase 3 beta): involved in, IMP PMID:17182001
- Shpk (sedoheptulokinase): involved in, IDA PMID:19413330; ISO
- Mapk3 (mitogen-activated protein kinase 3): acts upstream of or within, TAS PMID:12223545 | involved in, ISO

Genes annotated directly: involved in, ISO (5):
Akt1, Alk, Coq8a, Guk1, Pank3

Genes annotated directly: involved in, ISS; ISO (4):
- Epha7 (Eph receptor A7)
- Limd1 (LIM domains containing 1)
- Tnk2 (tyrosine kinase, non-receptor, 2)
- Tollip (toll interacting protein)

GO term: phosphorylation
The process of introducing a phosphate group into a molecule, usually with the formation of a phosphoric ester, a phosphoric anhydride or a phosphoric amide.
Identifier: GO:0016310
Parent terms: is a phosphate-containing compound metabolic process
Child terms with annotated genes: protein phosphorylation (468); lipid phosphorylation (10); carbohydrate phosphorylation (14)
